GO term: oxidative stress-induced premature senescence
Species: Mus musculus
Database: Gene Ontology annotations
Description: A cellular senescence process associated with the dismantling of a cell as a response to oxidative stress, e.g. high levels of reactive oxygen species, such as superoxide anions, hydrogen peroxide, and hydroxyl radicals.
Identifier: GO:0090403
Parent terms: is a stress-induced premature senescence; part of cellular response to oxidative stress
Aspect: biological process
Evidence codes: IEA electronic annotation; IMP mutant phenotype; ISO sequence orthology; ISS sequence or structural similarity

Genes annotated directly (4):
- Trp53 (transformation related protein 53): involved in, IEA; ISO
- Pla2r1 (phospholipase A2 receptor 1): involved in, ISS; IEA; ISO
- Wnt16 (WNT family member 16): involved in, IEA; ISO
- Bmal1 (basic helix-loop-helix ARNT like 1): involved in, IMP PMID:22101268
